Organism: Mus musculus
Source: miEAA, GO Annotations indirect mature

microRNAs (5):
- mmu-miR-19b-3p
- mmu-miR-26a-5p
- mmu-miR-301b-3p
- mmu-miR-3065-5p
- mmu-miR-340-5p

microRNA set: diadenosine pentaphosphate catabolic process (GO:1901907)
